Nasua nasua: curated Gene Ontology annotations
Source: UniProt-GOA
Evidence codes: ISS sequence or structural similarity

mitochondrial inner membrane (cellular component, GO:0005743)
- MT-ND2 (NADH-ubiquinone oxidoreductase chain 2): located in, ISS

NADH dehydrogenase (ubiquinone) activity (molecular function, GO:0008137)
- MT-ND2: enables, ISS
